Organism: Homo sapiens
Source: Human Phenotype Ontology gene annotations

Genes with this phenotype in their diseases (20):
- LEF1 (lymphoid enhancer binding factor 1): Ectodermal dysplasia 17 with or without limb malformations (OMIM:621224, 1/12)
- GNAS (GNAS complex locus): Pseudohypoparathyroidism type 1A (ORPHA:79443, frequent); Pseudohypoparathyroidism type 1C (ORPHA:79444, frequent); Pseudopseudohypoparathyroidism (ORPHA:79445, frequent)
- PIGS (phosphatidylinositol glycan anchor biosynthesis class S): glycosylphosphatidylinositol biosynthesis defect 18 (OMIM:618143, 2/4)
- FBXL3 (F-box and leucine rich repeat protein 3): intellectual disability, short stature, facial anomalies, and joint dislocations (OMIM:606220, 2/2)
- SHOX (SHOX homeobox): Leri-Weill dyschondrosteosis (OMIM:127300)
- SMC3 (structural maintenance of chromosomes 3): Cornelia de Lange syndrome 3 (OMIM:610759, 1/1)
- SRY (sex determining region Y): 45,X/46,XY mixed gonadal dysgenesis (ORPHA:1772, occasional)
- GLI3 (GLI family zinc finger 3): Pallister-Hall syndrome (ORPHA:672, frequent); Pallister-Hall syndrome (OMIM:146510, occasional)
- FLNA (filamin A): otopalatodigital syndrome type 1 (OMIM:311300)
- RAB23 (RAB23, member RAS oncogene family): Carpenter syndrome (ORPHA:65759, occasional)
- FAT4 (FAT atypical cadherin 4): van Maldergem syndrome 2 (OMIM:615546)
- PORCN (porcupine O-acyltransferase): focal dermal hypoplasia (OMIM:305600, 1/1)
- LBR (lamin B receptor): Pelger-Huet anomaly (OMIM:169400, 1/11); regressive spondylometaphyseal dysplasia (OMIM:618019, 1/1)
- MEGF8 (multiple EGF like domains 8): Carpenter syndrome (ORPHA:65759, occasional)
- FERMT1 (FERM domain containing kindlin 1): Kindler epidermolysis bullosa (ORPHA:2908, occasional)
- SVBP (small vasohibin binding protein): neurodevelopmental disorder with ataxia, hypotonia, and microcephaly (OMIM:618569, 1/8)
- HOXD13 (homeobox D13): syndactyly type 5 (OMIM:186300, 6/13)
- DCHS1 (dachsous cadherin-related 1): van Maldergem syndrome 1 (OMIM:601390)
- PTCH1 (patched 1): basal cell nevus syndrome 1 (OMIM:109400)
- PRKG2 (protein kinase cGMP-dependent 2): spondylometaphyseal dysplasia, pagnamenta type (OMIM:619638, 1/3)

Phenotype: Short 4th metacarpal
Short fourth metacarpal bone.
Identifier: HP:0010044
Synonyms: Hypoplastic fourth metacarpal; Short 4th metacarpals; Short fourth metacarpals; Shortened 4th long bone of hand
Parent terms: is a Aplasia/Hypoplasia of the 4th metacarpal; is a Short metacarpal
